Organism: Homo sapiens
Source: Harmonizome dataset GAD Gene-Disease Associations
Set type: disease
Association: gene-disease associations curated from genetic association studies
Measurement: genetic association by data aggregation from genome-wide association and other genetic association studies

Genes (16):
CCND1 CDH1 CDKN2A ERCC2 HLA-A HLA-DQB1 HLA-DRB1 KRAS MLLT10 NF2 PTEN TGFB1 TGFBR2 XRCC1 XRCC3 XRCC5

Set: meningioma
A central nervous system cancer that are manifested in the central nervous system and arise from the arachnoid cap cells of the arachnoid villi in the meninges. (Human Disease Ontology, DOID_3565)
